Lpl
Mus musculus, miEAA, miRTarBase mature

microRNAs (19):
mmu-miR-105 mmu-miR-129-5p mmu-miR-1894-5p mmu-miR-1896 mmu-miR-1938 mmu-miR-207 mmu-miR-291a-3p mmu-miR-294-3p mmu-miR-295-3p mmu-miR-29a-3p mmu-miR-302a-3p mmu-miR-302b-3p mmu-miR-302d-3p mmu-miR-3110-5p mmu-miR-343 mmu-miR-467b-5p mmu-miR-5125 mmu-miR-546 mmu-miR-712-5p
